# betaine-aldehyde dehydrogenase (NAD+) activity

Organism: Rattus norvegicus
Source: Gene Ontology annotations
Aspect: molecular function
Evidence codes: IEA electronic annotation; ISO sequence orthology; ISS sequence or structural similarity

Catalysis of the reaction: betaine aldehyde + NAD+ + H2O = betaine + NADH + H+.

Genes annotated directly (1):
- Aldh7a1 (aldehyde dehydrogenase 7 family, member A1): enables, IEA; ISS; ISO

Identifier: GO:0008802
Parent terms: is a aldehyde dehydrogenase (NAD+) activity
